Organism: Mus musculus
Source: Mouse Genome Informatics, Mammalian Phenotype annotations of single-gene genotypes

Genes whose perturbation gives this phenotype (84):
- Il17a (interleukin 17A): Il17a<tm1Cdon>/Il17a<tm1Cdon> PMID:18411338
- H2 (histocompatibility-2, MHC): H2<dlAb1-Ea>/H2<dlAb1-Ea> PMID:10468609
- Ifngr1 (interferon gamma receptor 1): Ifngr1<tm1Agt>/Ifngr1<tm1Agt> PMID:8871615; Ifngr1<tm1Agt>/Ifngr1<tm1Agt> PMID:8456301; Ifngr1<tm1Agt>/Ifngr1<tm1Agt> PMID:9164973
- Cr2 (complement receptor 2): Cr2<tm1Crr>/Cr2<tm1Crr> PMID:8624815
- Itpkb (inositol 1,4,5-trisphosphate 3-kinase B): Itpkb<tm1Ssch>/Itpkb<tm1Ssch> PMID:14517551
- Zfp574 (zinc finger protein 574): Zfp574<em1Btlr>/Zfp574<em1Btlr> PMID:39047044
- Mavs (mitochondrial antiviral signaling protein): Mavs<tm1Aki>/Mavs<tm1Aki> PMID:18178804
- Bach2 (BTB and CNC homology, basic leucine zipper transcription factor 2): Bach2<tm1Igar>/Bach2<tm1Igar> PMID:15152264
- Fcer1g (Fc receptor, IgE, high affinity I, gamma polypeptide): Fcer1g<tm1Tks>/Fcer1g<tm1Tks> PMID:10843660
- Cd274 (CD274 antigen): Cd274<tm1Lpc>/Cd274<tm1Lpc> PMID:21061440
- Pdcd1lg2 (programmed cell death 1 ligand 2): Pdcd1lg2<tm1Dmp>/Pdcd1lg2<tm1Dmp> PMID:15897272
- Ticam1 (TIR domain containing adaptor molecule 1): Ticam1<tm1Aki>/Ticam1<tm1Aki> PMID:18178804
- Il6st (interleukin 6 signal transducer): Il6st<tm2Thir>/Il6st<tm2Thir> PMID:10661409; Il6st<tm3Thir>/Il6st<tm3Thir> PMID:10661409
- Il25 (interleukin 25): Il25<tm1Dart>/Il25<tm1Dart> PMID:16606667
- Pik3cd (phosphatidylinositol-4,5-bisphosphate 3-kinase catalytic subunit delta): Pik3cd<tm1Tnr>/Pik3cd<tm1Tnr> PMID:12235209
- Siglecg (sialic acid binding Ig-like lectin G): Siglecg<tm1Lnit>/Siglecg<tm1Lnit> PMID:17572677
- Tnfrsf13c (tumor necrosis factor receptor superfamily, member 13c): Tnfrsf13c<tm1Mass>/Tnfrsf13c<tm1Mass> PMID:15294936
- Ripk2 (receptor (TNFRSF)-interacting serine-threonine kinase 2): Ripk2<tm1Ghc>/Ripk2<tm1Ghc> PMID:11894097
- Il21r (interleukin 21 receptor): Il21r<tm1Wjl>/Il21r<tm1Wjl> PMID:12446913; Il21r<tm1Day>/Il21r<tm1Day> PMID:19075398
- Pvr (poliovirus receptor): Pvr<tm1Gbn>/Pvr<tm1Gbn> PMID:17621371
- Ltb (lymphotoxin B): Ltb<tm1Krn>/Ltb<tm1Krn> PMID:12115620
- Sh2d1a (SH2 domain containing 1A): Sh2d1a<tm2.1Vei>/Sh2d1a<tm2.1Vei> PMID:18212118
- Tcra (T cell receptor alpha chain): Tcra<Ln1Ogu>/Tcra<+> PMID:17785826
- Cd28 (CD28 antigen): Cd28<tm1Pjl>/Cd28<tm1Pjl> PMID:12752681; Cd28<tm1Mak>/Cd28<tm1Mak> PMID:8808683
- Card11 (caspase recruitment domain family, member 11): Card11<tm1Pngr>/Card11<tm1Pngr> PMID:12818158; Card11<tm1Vmd>/Card11<tm1Vmd> PMID:12867037; Card11<m1Btlr>/Card11<m1Btlr> PMID:19260764
- Tnfrsf9 (tumor necrosis factor receptor superfamily, member 9): Tnfrsf9<tm1Byk>/Tnfrsf9<tm1Byk> PMID:12023342
- Cd207 (CD207 antigen): Cd207<tm1.1Cfg>/Cd207<tm1.1Cfg> PMID:23118208
- Cd83 (CD83 antigen): Cd83<tm1Tft>/Cd83<tm1Tft> PMID:11955430
- Retnlb (resistin like beta): Retnlb<tm1Mer>/Retnlb<tm1Mer> PMID:18802073
- Ifnar2 (interferon (alpha and beta) receptor 2): Ifnar2<tm1Pjh>/Ifnar2<tm1Pjh> PMID:18256672
- Icos (inducible T cell co-stimulator): Icos<tm1Shr>/Icos<tm1Shr> PMID:11343122
- Cd19 (CD19 antigen): Cd19<tm1Tft>/Cd19<tm1Tft> PMID:7542548; Cd19<tm1Tft>/Cd19<tm1Tft> PMID:18467694
- Bcl3 (B cell leukemia/lymphoma 3): Bcl3<tm1Sbn>/Bcl3<tm1Sbn> PMID:9133427
- Itfg2 (integrin alpha FG-GAP repeat containing 2): Itfg2<Gt(OST215121)Lex>/Itfg2<Gt(OST215121)Lex> PMID:23997217
- Tnfsf13 (tumor necrosis factor (ligand) superfamily, member 13): Tnfsf13<tm1Pod>/Tnfsf13<tm1Pod> PMID:19016524
- Ifng (interferon gamma): Ifng<tm1Ts>/Ifng<tm1Ts> PMID:7908325; Ifng<tm1Ts>/Ifng<tm1Ts> PMID:9109438; Ifng<tm1Ts>/Ifng<tm1Ts> PMID:9647229
- Nfkb2 (nuclear factor of kappa light polypeptide gene enhancer in B cells 2, p49/p100): Nfkb2<tm1Sbn>/Nfkb2<tm1Sbn> PMID:9432973
- Gcnt3 (glucosaminyl (N-acetyl) transferase 3, mucin type): Gcnt3<tm1.1Jxm>/Gcnt3<tm1.1Jxm> PMID:19349303
- Ighm (immunoglobulin heavy constant mu): Ighm<tm1.1(IGH-2)Cog>/Ighm<tm1.1(IGH-2)Cog> PMID:20133609
- Cd79a (CD79A antigen (immunoglobulin-associated alpha)): Cd79a<tm6Cgn>/Cd79a<tm6Cgn> PMID:16860757
- Gimap5 (GTPase, IMAP family member 5): Gimap5<m1Btlr>/Gimap5<m1Btlr> PMID:20190135
- Rasgrp3 (RAS, guanyl releasing protein 3): Rasgrp3<tm1Jstn>/Rasgrp3<tm1Jstn> PMID:16301621
- Skap2 (src family associated phosphoprotein 2): Skap2<Gt(VICTR20)21Lex>/Skap2<Gt(VICTR20)21Lex> PMID:16135797
- Pax5 (paired box 5): Pax5<m1Btlr>/Pax5<m1Btlr>
- Cd40 (CD40 antigen): Cd40<tm1Kik>/Cd40<tm1Kik> PMID:7534202; Cd40<tm1Geha>/Cd40<tm1Geha> PMID:9088978
- Tnf (tumor necrosis factor): Lta/Tnf<tm1Eug>/Lta/Tnf<tm1Eug> PMID:9834074
- Tlr7 (toll-like receptor 7): Tlr7<tm1Flv>/Tlr7<tm1Flv> PMID:20811154
- Rel (Rel proto-oncogene, NFKB subunit): Rel<tm1Grd>/Rel<tm1Grd> PMID:7649478
- Atm (ataxia telangiectasia mutated): Atm<tm1Bal>/Atm<tm1Bal> PMID:8843194
- Tnfsf15 (tumor necrosis factor (ligand) superfamily, member 15): Tnfsf15<tm1Hluo>/Tnfsf15<tm1Hluo> PMID:24140642
- Bcl6 (B cell leukemia/lymphoma 6): Bcl6<tm1.1Meln>/Bcl6<tm1.1Meln> PMID:23455674
- Rnf168 (ring finger protein 168): Rnf168<Gt(156B6)Cmhd>/Rnf168<Gt(156B6)Cmhd> PMID:21552324; Rnf168<Gt(405F11)Cmhd>/Rnf168<Gt(405F11)Cmhd> PMID:21552324
- Rftn1 (raftlin lipid raft linker 1): Rftn1<tm1Ayos>/Rftn1<tm1Ayos> PMID:19414744
- Atf3 (activating transcription factor 3): Atf3<tm1Dron>/Atf3<tm1Dron> PMID:18794337
- Igh (immunoglobulin heavy chain complex): Igh<tm1Cog>/Igh<tm1Cog> PMID:12471120; Igh<tm3Hws>/Igh<tm3Hws> PMID:19050258; Igh<tm1.1(Rr361-HBB)Aak>/Igh<tm1.1(Rr361-HBB)Aak> PMID:29907762
- Npy1r (neuropeptide Y receptor Y1): Npy1r<tm1.1Wpg>/Npy1r<tm1.1Wpg> PMID:16330815
- Fnip1 (folliculin interacting protein 1): Fnip1<LPAB.1>/Fnip1<LPAB.1> PMID:22608497
- Tarm1 (T cell-interacting, activating receptor on myeloid cells 1): Tarm1<tm1Yiw>/Tarm1<tm1Yiw> PMID:33397982
- Cd36 (CD36 molecule): Cd36<tm1Mfe>/Cd36<tm1Mfe> PMID:18097024
- Glt8d2 (glycosyltransferase 8 domain containing 2): Glt8d2<tm1Lex>/Glt8d2<tm1Lex>
- Map4k3 (mitogen-activated protein kinase kinase kinase kinase 3): Map4k3<Gt(RRO270)Byg>/Map4k3<Gt(RRO270)Byg> PMID:21983831
- Sash3 (SAM and SH3 domain containing 3): Sash3<tm1Hlz>/Sash3<tm1Hlz> PMID:16227612
- Ptgs2 (prostaglandin-endoperoxide synthase 2): Ptgs2<tm1Unc>/Ptgs2<tm1Unc> PMID:17114452
- Cd180 (CD180 antigen): Cd180<tm1Kmiy>/Cd180<tm1Kmiy> PMID:18492657
- Cxcl10 (C-X-C motif chemokine ligand 10): Cxcl10<tm1Adl>/Cxcl10<tm1Adl> PMID:11907072
- Icosl (icos ligand): Icosl<tm1Kplm>/Icosl<tm1Kplm> PMID:12714510; Icosl<tm1Cdon>/Icosl<tm1Cdon> PMID:14615582
- Dusp4 (dual specificity phosphatase 4): Dusp4<tm1Plev>/Dusp4<tm1Plev> PMID:21085614
- Tnfaip8l2 (tumor necrosis factor, alpha-induced protein 8-like 2): Tnfaip8l2<tm1Yhcn>/Tnfaip8l2<tm1Yhcn> PMID:18455983
- Tyk2 (tyrosine kinase 2): Tyk2<E775K>/Tyk2<E775K> PMID:11313413
- Spib (Spi-B transcription factor (Spi-1/PU.1 related)): Spib<tm1Mcs>/Spib<tm1Mcs> PMID:9384589
- Aicda (activation-induced cytidine deaminase): Aicda<tm1Hon>/Aicda<tm1Hon> PMID:11007474
- Klra8 (killer cell lectin-like receptor, subfamily A, member 8): Klra8<Cmv1-r>/Klra8<Cmv1-r> PMID:15784573
- Hoxc4 (homeobox C4): Hoxc4<tm2.1Mrc>/Hoxc4<tm2.1Mrc> PMID:19363484
- Irf2 (interferon regulatory factor 2): Irf2<tm1Mak>/Irf2<tm1Mak> PMID:8402903
- Hax1 (HCLS1 associated X-1): Hax1<tm1.1Gach>/Hax1<tm1.1Gach> PMID:20865787
- Sppl2a (signal peptide peptidase like 2A): Sppl2a<tm1Basc>/Sppl2a<tm1Basc> PMID:23267015
- Lta (lymphotoxin A): Lta/Tnf<tm1Eug>/Lta/Tnf<tm1Eug> PMID:9834074
- Vav1 (vav guanine nucleotide exchange factor 1): Vav1<tm2Bbd>/Vav1<tm2Bbd> PMID:10384109
- Dhrs4 (dehydrogenase/reductase 4): Dhrs4<tm1Lex>/Dhrs4<tm1Lex>
- Syk (spleen tyrosine kinase): Syk<tm2.1(ZAP70)Fkfr>/Syk<tm2.1(ZAP70)Fkfr> PMID:22728826
- Rcan1 (regulator of calcineurin 1): Rcan1<tm1Fmc>/Rcan1<tm1Fmc> PMID:12925851
- Il23a (interleukin 23, alpha subunit p19): Il23a<tm1Ngh>/Il23a<tm1Ngh> PMID:14978083
- Pou2af1 (POU domain, class 2, associating factor 1): Pou2af1<tm1Rgr>/Pou2af1<tm1Rgr> PMID:8849728; Pou2af1<tm1Pjln>/Pou2af1<tm1Pjln> PMID:8977324
- Mybl1 (Myb proto-oncogene like 1): Mybl1<tm1Epr>/Mybl1<tm1Epr> PMID:11207276

Phenotype: decreased IgG2a level
less than normal immunoglobulin class G2a level
Identifier: MP:0008496
Synonyms: reduced IgG2a level
Parent terms: is a decreased IgG2 level; is a abnormal IgG2a level
